interleukin-33-mediated signaling pathway
Bos taurus, Gene Ontology annotations

The series of molecular signals initiated by interleukin-33 binding to its receptor on the surface of a target cell, and ending with the regulation of a downstream cellular process, e.g. transcription.

Identifier: GO:0038172
Synonyms: IL-33-mediated signaling pathway; IL33 signaling pathway; interleukin-33-mediated signalling pathway
Parent terms: is a cytokine-mediated signaling pathway
Aspect: biological process
Evidence codes: IBA biological aspect of ancestor; IEA electronic annotation

Genes annotated directly (1):
- IL33R (interleukin 33 receptor): involved in, IBA; IEA

Genes annotated directly: involved in, IEA (4):
IRAK4, IRAK1, TRAF6, IL1RAP
